Organism: Danio rerio
Source: Alliance of Genome Resources disease annotations
Evidence codes: IEA electronic annotation; TAS traceable author statement

Associated genes (83):
- acp5a (acid phosphatase 5, tartrate resistant a): marker via orthology, IEA based on Acp5 (Rno)
- igfbp3 (insulin like growth factor binding protein 3): marker via orthology, IEA based on IGFBP3 (Hsa)
- slc10a7 (solute carrier family 10 member 7): implicated via orthology, IEA based on RCH1 (Sce)
- ar (androgen receptor): implicated via orthology, IEA based on AR (Hsa), Ar (Rno)
- myca (MYC proto-oncogene, bHLH transcription factor a): implicated via orthology, IEA based on Myc (Rno)
- ciita (class II, major histocompatibility complex, transactivator): implicated via orthology, IEA based on CIITA (Hsa), Ciita (Mmu)
- golm1 (golgi membrane protein 1): marker via orthology, IEA based on GOLM1 (Hsa)
- cxcr4b (C-X-C motif chemokine receptor 4b): implicated via orthology, IEA based on CXCR4 (Hsa)
- pcna (proliferating cell nuclear antigen): marker via orthology, IEA based on Pcna (Rno)
- acp5b (acid phosphatase 5, tartrate resistant b): marker via orthology, IEA based on Acp5 (Rno)
- sod2 (superoxide dismutase 2, mitochondrial): implicated via orthology, IEA based on SOD2 (Hsa)
- mmp9 (matrix metallopeptidase 9): marker via orthology, IEA based on MMP9 (Hsa)
- mapk14b (mitogen-activated protein kinase 14b): implicated via orthology, IEA based on Mapk14 (Rno)
- mycb (MYC proto-oncogene, bHLH transcription factor b): implicated via orthology, IEA based on Myc (Rno)
- ptk2bb (protein tyrosine kinase 2 beta, b): implicated via orthology, IEA based on Ptk2b (Rno)
- tgfb1a (transforming growth factor, beta 1a): marker via orthology, IEA based on Tgfb1 (Rno)
- tnfrsf11a (tumor necrosis factor receptor superfamily, member 11a, NFKB activator): implicated via orthology, IEA based on TNFRSF11A (Hsa)
- bmp2a (bone morphogenetic protein 2a): implicated via orthology, IEA based on BMP2 (Hsa) | marker via orthology, IEA based on Bmp2 (Rno)
- vdrb (vitamin D receptor b): implicated via orthology, IEA based on VDR (Hsa), Vdr (Mmu)
- col1a1a (collagen, type I, alpha 1a): implicated via orthology, IEA based on COL1A1 (Hsa)
- ghrb (growth hormone receptor b): marker via orthology, IEA based on Ghr (Rno)
- il1fma (interleukin-1 family member A): implicated via orthology, IEA based on IL1RN (Hsa)
- irak3 (interleukin 1 receptor associated kinase 3): implicated via orthology, IEA based on Irak3 (Mmu)
- nrip1b (nuclear receptor interacting protein 1b): implicated via orthology, IEA based on NRIP1 (Hsa)
- lepr (leptin receptor): implicated via orthology, IEA based on LEPR (Hsa)
- esr2b (estrogen receptor 2b): implicated via orthology, IEA based on ESR2 (Hsa) | marker via orthology, IEA based on Esr2 (Rno)
- copb2 (coat protein complex I subunit beta 2): implicated via orthology, IEA based on COPB2 (Hsa)
- bglap (bone gamma-carboxyglutamate protein): marker via orthology, IEA based on BGLAP (Hsa) | implicated via orthology, IEA based on BGLAP (Hsa)
- bglapl (bone gamma-carboxyglutamate (gla) protein, like): implicated via orthology, IEA based on Bglap (Rno); IEA based on BGLAP (Hsa) | marker via orthology, IEA based on BGLAP (Hsa), Bglap (Rno)
- cyp17a2 (cytochrome P450, family 17, subfamily A, polypeptide 2): implicated via orthology, IEA based on CYP17A1 (Hsa)
- pdlim4 (PDZ and LIM domain 4): implicated via orthology, IEA based on PDLIM4 (Hsa)
- nrip1a (nuclear receptor interacting protein 1a): implicated via orthology, IEA based on NRIP1 (Hsa)
- pth1b (parathyroid hormone 1b): marker via orthology, IEA based on Pth (Rno)
- igf2a (insulin like growth factor 2a): implicated via orthology, IEA based on IGF2 (Hsa), Igf2 (Rno)
- gstp1.2 (glutathione S-transferase pi 1.2): implicated via orthology, IEA based on GSTP1 (Hsa)
- hif1ab (hypoxia inducible factor 1 subunit alpha b): implicated via orthology, IEA based on Hif1a (Rno)
- gstp1.1 (glutathione S-transferase pi 1.1): implicated via orthology, IEA based on GSTP1 (Hsa)
- igf1 (insulin like growth factor 1): marker via orthology, IEA based on IGF1 (Hsa), Igf1 (Rno)
- cftr (CF transmembrane conductance regulator): implicated via orthology, IEA based on CFTR (Hsa)
- tnfrsf11b (tumor necrosis factor receptor superfamily, member 11b): implicated via orthology, IEA based on Tnfrsf11b (Mmu)
- mapk14a (mitogen-activated protein kinase 14a): implicated via orthology, IEA based on Mapk14 (Rno)
- esr2a (estrogen receptor 2a): marker via orthology, IEA based on Esr2 (Rno) | implicated via orthology, IEA based on ESR2 (Hsa)
- lepa (leptin a): implicated via orthology, IEA based on LEP (Hsa), Lep (Rno)
- cxcr4a (C-X-C motif chemokine receptor 4a): implicated via orthology, IEA based on CXCR4 (Hsa)
- ghra (growth hormone receptor a): marker via orthology, IEA based on Ghr (Rno)
- id4 (inhibitor of DNA binding 4): implicated via orthology, IEA based on Id4 (Mmu)
- hif1aa (hypoxia inducible factor 1 subunit alpha a): implicated via orthology, IEA based on Hif1a (Rno)
- lepb (leptin b): implicated via orthology, IEA based on LEP (Hsa)
- calcr (calcitonin receptor): implicated via orthology, IEA based on CALCR (Hsa)
- bcl2a (BCL2 apoptosis regulator a): marker via orthology, IEA based on Bcl2 (Rno)
- slc6a14 (solute carrier family 6 member 14): implicated via orthology, IEA based on SLC6A14 (Hsa)
- ifngr1l (interferon gamma receptor 1-like): implicated via orthology, IEA based on Ifngr1 (Mmu)
- gh1 (growth hormone 1): marker via orthology, IEA based on Gh1 (Rno)
- foxl1 (forkhead box L1): implicated, TAS (nfl1) PMID:35885890
- ptger4a (prostaglandin E receptor 4 (subtype EP4) a): implicated via orthology, IEA based on Ptger4 (Rno)
- baxa (BCL2 associated X, apoptosis regulator a): marker via orthology, IEA based on Bax (Rno)
- fgf23 (fibroblast growth factor 23): marker via orthology, IEA based on FGF23 (Hsa)
- zgc:153993 (zgc:153993): marker via orthology, IEA based on Bax (Rno)
- bmp2b (bone morphogenetic protein 2b): marker via orthology, IEA based on Bmp2 (Rno) | implicated via orthology, IEA based on BMP2 (Hsa)
- cyp17a1 (cytochrome P450 family 17 subfamily A member 1): implicated via orthology, IEA based on CYP17A1 (Hsa)
- tnfsf11 (TNF superfamily member 11): implicated via orthology, IEA based on TNFSF11 (Hsa), Tnfsf11 (Mmu)
- gc (GC vitamin D binding protein): implicated via orthology, IEA based on GC (Hsa)
- igf2b (insulin like growth factor 2b): implicated via orthology, IEA based on IGF2 (Hsa), Igf2 (Rno)
- runx2a (RUNX family transcription factor 2a): marker via orthology, IEA based on Runx2 (Rno)
- col1a2 (collagen, type I, alpha 2): implicated via orthology, IEA based on COL1A2 (Hsa)
- tnfrsf1b (tumor necrosis factor receptor superfamily, member 1B): implicated via orthology, IEA based on TNFRSF1B (Hsa)
- ptk2ba (protein tyrosine kinase 2 beta, a): implicated via orthology, IEA based on Ptk2b (Rno)
- esr1 (estrogen receptor 1): implicated via orthology, IEA based on ESR1 (Hsa) | marker via orthology, IEA based on ESR1 (Hsa), Esr1 (Rno)
- igf1rb (insulin like growth factor 1b receptor): implicated via orthology, IEA based on IGF1R (Hsa)
- pls3 (plastin 3 (T isoform)): implicated via orthology, IEA based on Pls3 (Mmu)
- pth1a (parathyroid hormone 1a): marker via orthology, IEA based on Pth (Rno)
- bmp15 (bone morphogenetic protein 15): implicated via orthology, IEA based on BMP15 (Hsa)
- il1b (interleukin 1, beta): implicated via orthology, IEA based on Il1b (Rno)
- nfatc1 (nuclear factor of activated T cells 1): marker via orthology, IEA based on Nfatc1 (Rno)
- col1a1b (collagen, type I, alpha 1b): implicated via orthology, IEA based on COL1A1 (Hsa)
- igf1ra (insulin like growth factor 1a receptor): implicated via orthology, IEA based on IGF1R (Hsa)
- atp6v1h (ATPase H+ transporting V1 subunit H): implicated, TAS (la439) PMID:28158191
- gsr (glutathione-disulfide reductase): marker via orthology, IEA based on GSR (Hsa)
- irs2a (insulin receptor substrate 2a): marker via orthology, IEA based on Irs2 (Rno)
- cyp19a1b (cytochrome P450 family 19 subfamily A member 1b): implicated via orthology, IEA based on CYP19A1 (Hsa)
- vdra (vitamin D receptor a): implicated via orthology, IEA based on VDR (Hsa), Vdr (Mmu)
- cyp19a1a (cytochrome P450 family 19 subfamily A member 1a): implicated via orthology, IEA based on CYP19A1 (Hsa)
- lrp5 (low density lipoprotein receptor-related protein 5): implicated, TAS PMID:33957005; TAS (sa11097) PMID:33957005 | marker via orthology, IEA based on Lrp5 (Rno) | implicated via orthology, IEA based on LRP5 (Hsa)

Further genes annotated to more specific terms (8):
- mmp14a (matrix metallopeptidase 14a (membrane-inserted))
- mtnr1ab (melatonin receptor 1A b)
- slc34a1b (solute carrier family 34 member 1b)
- slc34a1a (solute carrier family 34 member 1a)
- nherf1a (NHERF family PDZ scaffold protein 1a)
- mtnr1aa (melatonin receptor 1A a)
- mmp14b (matrix metallopeptidase 14b (membrane-inserted))
- nherf1b (NHERF family PDZ scaffold protein 1b)

Disease: osteoporosis
A bone resorption disease characterized by decreased density of normally mineralized bone which results in the thinning of bone tissue and decreased mechanical strength.
Identifier: DOID:11476
Synonyms: age-related bone loss; age-related bone losses; age-related osteoporoses; age related osteoporosis; involutional osteoporosis; Osteoporoses
Parent terms: is a bone resorption disease; is a Metabolic Bone Diseases; is a Diseases of the Aged
Child terms with annotated genes: glucocorticoid-induced osteoporosis (1); hypophosphatemic nephrolithiasis/osteoporosis (4); Winchester syndrome (2); idiopathic juvenile osteoporosis (3)
